# sterol transport

Organism: Xenopus laevis
Source: Gene Ontology annotations
Aspect: biological process
Evidence codes: IEA electronic annotation

The directed movement of sterols into, out of or within a cell, or between cells, by means of some agent such as a transporter or pore. Sterols are steroids with one or more hydroxyl groups and a hydrocarbon side-chain in the molecule.

Genes annotated directly (2):
- npc2.L (Niemann-Pick disease, type C2 L homeolog): acts upstream of or within, IEA
- npc2.S (Niemann-Pick disease, type C2 S homeolog): acts upstream of or within, IEA

Further genes annotated to more specific terms (11):
- abca5.L (ATP binding cassette subfamily A member 5 L homeolog)
- npc1.L (NPC intracellular cholesterol transporter 1 L homeolog)
- npc1l1.L (NPC1 like 1 L homeolog)
- cetp.L (cholesteryl ester transfer protein L homeolog)
- arv1.S (ARV1 homolog, fatty acid homeostasis modulator S homeolog)
- relch.S (RAB11 binding and LisH S homeolog)
- stard4.L (StAR related lipid transfer domain containing 4 L homeolog)
- relch.L (RAB11 binding and LisH L homeolog)
- star.L (steroidogenic acute regulatory protein L homeolog)
- abcg1.L (ATP binding cassette subfamily G member 1 L homeolog)
- arv1.L (ARV1 homolog, fatty acid homeostasis modulator L homeolog)

Identifier: GO:0015918
Parent terms: is a lipid transport; is a organic hydroxy compound transport
Child terms with annotated genes: cholesterol transport (11); intracellular sterol transport (8)
